Stromule
Homo sapiens, Enrichr library Jensen COMPARTMENTS

Set type: proteins located in a subcellular compartment
Resource: http://compartments.jensenlab.org/

Genes (13):
ARPC1A, CD1A, DHDDS, FDPS, GGPS1, IMPACT, LAP3, NRIP1, PGM1, PRDX5, SARS2, TFPI, TOMM20
